Transcription factor: JUND (JunD proto-oncogene, AP-1 transcription factor subunit)
Species: Homo sapiens
Database: ChEA3 tissue library, osteoblast
Content: genes co-expressed with the factor in samples of this tissue

Co-expressed genes (300):
NR2F6, ZNF579, SSBP4, EVA1B, MTA1, ZNRF2P1, BBC3, LRRC24, PLEKHH3, CDC42EP5, AC234582.2, SLC5A2, PRICKLE4, NKX6-2, CTC-260F20.3, HOXC12, AC234582.1, RP11-578F21.10, LEMD2, RNASEK-C17orf49, ZNF865, MIB2, DMWD, SLC22A17, HIF3A,
CHKB-CPT1B, SH3BP2, ZFTRAF1, SSPOP, TTC36, PLD3, ZNF444, FBN2, MIR1915HG, GLT8D2, AMN, TLR9, AGRN, TGFBR3L, FZD2, IER5, RP11-329A14.1, MKNK2, CTU1, COL4A5, GRIN3B, EXD3, RNF44, CPT1B, PAPLN,
RP11-691N7.6, TMEM259, TRIP10, DRD4, RPL36A-HNRNPH2, ABHD17A, KIFC2, PLA2G4B, ZNF775, SPSB3, HAGHL, PGS1, OBSCN, SPEG, HDAC7, SPRY1, RBCK1, IER5L, OBSL1, ING5, PLIN4, ARMC12, MAMDC2, CTD-3092A11.1, ADGRA2,
NIPAL4, TIGD5, MADCAM1, ARRDC1, FBXL8, CBARP, APBA3, PCED1A, CCDC102A, MST1P2, FAM229A, C8orf82, UNC5CL, ZSWIM4, TMEM80, CHST2, STK11, MEX3D, PER1, PARP4P2, ZNF316, SNRNP70, SIX5, PGGHG, ANKRD13D,
TMUB2, TEN1-CDK3, PNMA8B, PLCD3, ZNF497, RASSF4, LRRC4B, AEBP1, ZNF358, COL9A2, ARHGEF25, NME3, PTK7, HEXD, TRIM56, SOX12, MYPOP, STAG3L1, CITED4, CEBPB, ZFPM1, PBX2, FBRSL1, ARMH1, RP11-290H9.2,
CLASRP, TRIM8, BICRA, SBNO2, RP11-5A19.5, FBLN5, ZNF467, PRR5, AVIL, PPP1R3F, COL18A1, ANTKMT, RASGRP2, IRF2BPL, CST3, WASH6P, OBSCN-AS1, CCDC71L, SETP3, BMF, ADA2, COL27A1, DNASE1L2, HS6ST1P1, C11orf71,
CSPG4P5, SPON2, LMNTD2, KAT8, CEL, GOLGA8S, ZNF580, DUSP22, XPC, RP11-411B6.6, SLC75A1, WASH7P, JUNB, SLC33A2, PCDH8P1, LDB1, SGSM3, CCDC78, BCRP1, PLXNB2, EIF3CL, PCDHA12, IQCJ-SCHIP1, D2HGDH, DEF6,
MIA, AGAP3, DNM1, MST1, DNMT3A, GPR63, NSUN5P2, SNX22, PAX3, ANO4, ATP2B3, SH2B1, TNS3, PILRA, CYTH2, BRICD5, CAPN10, NPEPL1, NISCH, MMP23B, RP11-101E3.5, SLC2A4RG, IP6K3, CACFD1, ZNF837,
CDK10, POLR3E, GIGYF1, SLC26A6, PLA2G6, AKAP8L, RSRP1, SCARF2, KCNH8, TMEM129, MAN2B1, RP4-725G10.3, MIOX, MAU2, LITAF, SKOR1, CROCCP2, SLC12A9, ZNF446, SINHCAFP1, MROH6, DNAJC4, PMS2P7, ATG16L2, YJU2B,
LRRC14, PCDHA2, SCNN1D, TRABD, ARGLU1, PRRT3, CTD-2576F9.1, YPEL3, DENND2B, SMPD3, HDAC10, RP11-162P23.2, TBX1, L3MBTL1, PNMT, CHST7, CRTC1, PCMTD2, CTBP1, TRAF1, PCDHAC1, CTD-2021A8.2, RRAS, LRIG3, FBXO17,
GALT, CSNK1G2, SOCS1, CICP3, SDHAP1, TMEM79, PKIB, TSPOAP1, NEK8, MAGEL2, PCDHA14, TUBGCP6, AKAP17A, RAB11FIP1, AC098831.4, KMT5C, GNPTG, EML3, RP11-958N24.1, CROCC, CDAN1, UCN, NSUN5P1, ZNF276, TRMT2A,
PCDHB2, TFEB, CTD-2086L14.1, GPAA1P2, TMEM240, QTRT1, B4GALNT4, ISCU, UBALD1, RAB11FIP3, SPINK5, ANAPC2, POLRMTP1, GP1BB, CTD-2544L4.1, MOV10L1, TYMP, FBXO44, NAPRT, ZFP42, SCRIB, TP53I13, IGFBP7, FBXO2, ZCCHC3
